Phenotype: FYPO:0010107
Species: Schizosaccharomyces pombe
Database: PomBase single-locus phenotype annotations
Identifier: FYPO:0010107

Genes whose perturbation gives this phenotype (1):
- raf1 (CLRC ubiquitin ligase complex WD repeat subunit Raf1/Dos1): raf1delta (deletion, Chromatin immunoprecipitation experiment) PMID:41501458
